Organism: Homo sapiens
Source: Alliance of Genome Resources disease annotations
Evidence codes: IAGP association of genotype and phenotype

Associated genes (1):
- ADH5 (alcohol dehydrogenase 5 (class III), chi polypeptide): implicated, IAGP

Disease: AMED syndrome
A syndrome that is characterized by global developmental delay with impaired intellectual development, onset of bone marrow failure and myelodysplastic syndrome in childhood, and poor overall growth with short stature and that has material basis in homozygous or compound heterozygous mutation in the ADH5 gene on chromosome 4q accompanied by a specific homozygous or heterozygous allele in the ALDH2 gene (E504K) on chromosome 12q24. Defects in both of these genes are necessary for the disorder to manifest, consistent with digenic inheritance.
Identifier: DOID:0080952
Synonyms: AMEDS; AMED SYNDROME, DIGENIC; BMFS7; BONE MARROW FAILURE SYNDROME 7, DIGENIC
Parent terms: is a autosomal recessive disease; is a myelodysplastic syndrome; is a digenic disease; is a intellectual disability; is a Dwarfism; is a Developmental Disabilities
